# GO0048645 organ formation

Organism: Homo sapiens
Source: miEAA, miRWalk GO mature

microRNAs (28):
hsa-miR-20a-5p hsa-miR-181c-5p hsa-miR-151a-5p hsa-miR-26b-5p hsa-miR-488-5p hsa-miR-10a-5p hsa-let-7b-5p hsa-miR-128-3p hsa-miR-181a-5p hsa-miR-16-5p hsa-miR-210-3p hsa-miR-1-3p hsa-miR-7-5p hsa-miR-140-5p hsa-miR-92b-3p hsa-miR-181d-5p hsa-miR-340-5p hsa-miR-1296-5p hsa-miR-99b-5p hsa-miR-335-5p hsa-miR-103a-3p hsa-miR-181b-5p hsa-miR-375-3p hsa-miR-200a-3p hsa-miR-124-3p
hsa-miR-98-5p hsa-miR-183-5p hsa-miR-185-5p
